Organism: Homo sapiens
Source: Enrichr library Rare Diseases GeneRIF ARCHS4 Predictions
Set type: genes associated with a disease
Resource: https://www.ncbi.nlm.nih.gov/gene/about-generif

Genes (200):
CYP4A22, MASP2, FGG, BPIFB2, AMBP, APOB, FMO5, UGT2B4, F2, RP11-903H12.5, FGFR4, DUSP9, G6PC1, AHSG, C4B, APOC2, BHMT2, ABCB4, SERPINF1, SNTB1, ABCC6, HPR, HYAL1, ACSM2A, HSD17B6,
CYP8B1, F10, PGLYRP2, CRYAA, C9, TM4SF5, TMPRSS6, CP, A1CF, ORM1, SERPINA7, APOC4-APOC2, SLC22A7, SLCO1B1, CFHR4, GBP7, SLC38A3, GNMT, PCSK6, GLYCTK, ALDH4A1, MBL2, FGL1, APOH, SERPINA1,
MAT1A, FGA, ABCG5, ASGR1, CFHR5, SLC10A1, APCS, FMO3, ORM2, C8A, PRODH2, APOF, PLG, SARDH, CPN1, C3, NR1H4, KNG1, CFHR2, SEMA4G, AFM, FTCD, RP5-966M1.6, FGB, RBP4,
PLGLB2, APOM, TFR2, TF, IGF2, UROC1, AGT, ACOX2, SERPINA10, SERPINA11, F5, F7, SMLR1, ADH4, ARG1, HRG, HAO2, PAH, GCKR, GJB1, CPB2, SERPINA4, HPD, ACSM5, INHBC,
NR1I2, ADH6, C8B, C4BPA, PON1, HP, CYP4A11, CFHR1, SLC13A5, ITIH1, RP4-608O15.3, PCK2, ABCC2, RGN, NR0B2, C2orf72, CPN2, C4B_2, MLXIPL, F12, F13B, RBP5, SLC25A47, A1BG, C6,
ANG, ACOT12, C4A, HLF, CFI, SDS, RP11-404G16.2, HGFAC, CYP2C8, ANGPTL3, HNF4A, F9, TAT, SLC39A14, UGT1A4, SERPINA3, VTN, CYP2C9, APOC1, GPC3, IGFBP1, AGXT, TDO2, ACSM2B, COL27A1,
MST1P2, MST1, UGT2B10, GYS2, CFB, ADH1A, ITIH3, UGT2B27P, APOA2, CFHR3, PROC, DPYS, HPX, ASGR2, SLC17A2, SEC16B, ABCG8, SERPINC1, APOA5, APOC3, C2, HPN, ALB, SERPIND1, PIPOX,
UGT2B7, HGD, C5, SLC2A2, POR, SERPINA5, EHHADH, SLC22A1, F11, ITIH4, MTND4P20, ITIH2, CYP2E1, OTC, SAA4, ANGPTL8, AMDHD1, AKR1C4, HAO1, SERPINF2, C3P1, FETUB, A2M, CYP2D6, BAAT

Gene list: Proconvertin deficiency congenital
